Set: TERF2IP human tf ARCHS4 coexpression
Species: Homo sapiens
Database: Enrichr library ARCHS4 TFs Coexp
Set type: genes whose expression correlates most with the named gene across public RNA-seq samples
Resource: http://amp.pharm.mssm.edu/archs4

Genes (299):
USP11 ATP6V1G2 GABRA3 ASTN1 SLITRK1 ENO2 TSPYL4 SHISA7 NREP CDK5R1 SARAF TAGLN3 MORN4 C18orf32 MPP2 CRMP1 CSRNP3 SMIM18 ACTL6B SNAP91 ZCCHC12 SYP STMN4 APBB1 TAF7
MAPRE2 ELAVL4 SERP2 RBFOX2 CDH8 TUBB3 RTL8C RAB6A MAPK8IP2 APBA2 STXBP1 NECAP1 RUNDC3B ATP6V1A IP6K2 KLHL7 PODXL2 ANKRD46 NRXN2 TBCB SCN3A MOAP1 MAGEH1 HSDL1 TCEAL5
GPRASP2 RCAN2 DCC ADGRA1 FAM131B SYBU FAM13C CD200 DTD1 KCNQ2 CNRIP1 PTPRN2 KMT2E SULT4A1 GDAP1 NACAD CCNI TCEAL2 RUSC2 ARMCX3 SAMD14 NFASC PIK3R3 NEFL TUBA1A
WASF1 DUSP8 CXADR ATP6V0A1 CTNNA2 CALM2 CALM1 JPH4 RUNDC3A ATCAY RIMS3 CSDC2 GABRA2 SYNGR3 DNAJC6 DPF1 NLGN3 FAXC C17orf100 DLX5 GDI1 KBTBD6 BASP1 CLIP3 MATCAP1
MLLT11 NCAM1 RAB6B ELAVL2 PKIA FAM241B NSG2 MSANTD3-TMEFF1 KLC1 ING4 RTN3 TSPAN13 MAP2 MAP1LC3B CALY PAFAH1B3 PCDHB2 PNMA1 APLP1 NARF CARMIL3 ATAT1 NMNAT2 PGM2L1 RHBDD2
RUFY3 PHYHIPL PPP2R5B SEPTIN5 NGRN NDRG4 LRFN5 AL049829.1 RP11-17M15.2 PPP2R1A SERINC1 GNAO1 SLC45A1 KIF3A NAP1L3 CADM3 ATP6V0E2 DNER STMN2 BRINP2 MAST1 SYN1 NAP1L5 NOL4 GABARAPL2
STOX2 GSTA4 PTPN5 TRIM36 CELF4 GRIA4 CLVS2 SV2A CEND1 KIF5C SLC32A1 DCLK1 BMERB1 HPCAL4 BEX1 RCN2 MAGED4B REEP1 EIF1B KIF1B BSCL2 KIFAP3 BLCAP GRIA2 AMPH
EID1 ANKRD12 PAK3 SYT11 NDUFA5 RAB1A SLC16A14 PTPRO BEX2 STX12 PPFIA2 TMEM59L JPT1 CEP170 PNMA8A BEX4 PPP2CA TRO CCDC184 ZC2HC1A PAK5 PLPPR2 RALGPS1 RAB2A GDAP1L1
PJA2 NXPH1 FNBP1L C14orf132 TMEM130 MAP1B LY6H STMN1 SCAMP5 HCN3 TTC9B NDN GNG2 ZNF25 SCOC ZNF821 REEP2 ZNF536 DPYSL5 KIF1A VSTM2A DENND6B GABRB1 PFN2 CDKN2D
MAP1LC3A NDFIP1 SEPTIN3 DLX1 UBQLN2 INA ELAVL3 PCMT1 TMEM35A NOVA1 OLFM1 MAGED1 EIF1 JAKMIP2 GET1 CYRIA GRIA1 SLC22A17 GAP43 TUBB2A MACROH2A2 ACOT7 CTB-50E14.5 PNMA2 PREPL
ATL1 PCBP4 FXYD6 MAPK8 B4GALNT1 KIF3C NAPB ATP1A3 KIDINS220 SCN3B MAGEL2 RAB3A B4GAT1 NRXN3 TRIM2 YWHAQ SCG3 FEZ1 TTC3 TUBB2B ST8SIA2 GNG4 MAPT SVOP WSB1
WDR47 VAMP2 PCSK1N TSPAN7 SYT1 MAPK10 PRKCZ TUBB2BP1 KLHDC2 PPP2R2B PJA1 MAPRE3 PRRT2 RUFY2 KIF5A GPR162 KCTD13 CELF3 RALYL TM2D3 MAGED4 ARHGDIG UCHL1 GNG3
